Epilepsy, Temporal Lobe
Homo sapiens, Harmonizome dataset CTD Gene-Disease Associations

Link: http://ctdbase.org/detail.go?type=disease&acc=MESH:D004833
Set type: disease
Association: gene-disease associations by manual literature curation
Measurement: association by literature curation

Genes (72):
P2RX7 KCNC4 GRM2 SLC1A1 VDR TRPV1 VEGFA SLIT2 GRM3 GRM4 GRM5 GRM1 P2RX4 TEK NPY2R MT-CO3 BDKRB1 BDKRB2 CNR1 KDR NPY SLC12A2 SLC12A5 CDKN1B BCL2
ABCB1 CAT BDNF GSK3B SRC NR3C1 TP53 NOS2 BAX PPP3CA FOS DRD2 IGF1 ABCC1 FZD4 MAPK8 CTNNB1 NOS1 HSD3B2 MAP3K7 SOD2 GADD45A HMOX1 IL6 ABCC2
VIM RIOK2 ATP2A2 NFE2L2 SERPINE1 ITGB1 CYP3A4 EGR1 FAS IL23A CDH1 ITGA2 IL2 RELN CASP3 CYP17A1 DDIT3 SPHK2 RELA GPD2 FN1 GSTM3
